Organism: Homo sapiens
Source: miEAA, NPInter mature

microRNAs (54):
- hsa-miR-592
- hsa-miR-877-3p
- hsa-miR-3202
- hsa-miR-26b-3p
- hsa-miR-1292-5p
- hsa-miR-377-3p
- hsa-miR-15b-3p
- hsa-miR-622
- hsa-miR-24-2-5p
- hsa-miR-1972
- hsa-miR-16-1-3p
- hsa-miR-548h-5p
- hsa-miR-573
- hsa-miR-548q
- hsa-miR-129-1-3p
- hsa-miR-370-3p
- hsa-miR-138-2-3p
- hsa-miR-527
- hsa-miR-19b-1-5p
- hsa-miR-371a-3p
- hsa-miR-548c-3p
- hsa-miR-548i
- hsa-miR-744-3p
- hsa-miR-218-1-3p
- hsa-miR-93-3p
- hsa-miR-125a-3p
- hsa-miR-615-3p
- hsa-miR-1272
- hsa-miR-92a-2-5p
- hsa-miR-637
- hsa-miR-671-3p
- hsa-miR-125b-5p
- hsa-miR-1231
- hsa-miR-15a-3p
- hsa-miR-668-3p
- hsa-miR-766-3p
- hsa-miR-195-3p
- hsa-miR-129-2-3p
- hsa-miR-635
- hsa-miR-548d-3p
- hsa-miR-210-3p
- hsa-miR-338-3p
- hsa-miR-548b-3p
- hsa-miR-518a-3p
- hsa-miR-646
- hsa-miR-548j-5p
- hsa-miR-1322
- hsa-miR-4274
- hsa-miR-346
- hsa-miR-3189-3p
- hsa-miR-24-1-5p
- hsa-miR-19a-3p
- hsa-miR-3179
- hsa-miR-330-3p

microRNA set: IP6K1
